Organism: Canis lupus familiaris
Source: Gene Ontology annotations
Aspect: biological process
Evidence codes: IEA electronic annotation

Genes annotated directly (1):
- TSLIG1 (tRNA splicing ligase complex subunit 1): involved in, IEA

Further genes annotated to more specific terms (11):
- CLP1 (cleavage factor polyribonucleotide kinase subunit 1)
- DDX1 (DEAD-box helicase 1)
- ERN1 (endoplasmic reticulum to nucleus signaling 1)
- PYROXD1 (pyridine nucleotide-disulphide oxidoreductase domain 1)
- RTCB (RNA 2',3'-cyclic phosphate and 5'-OH ligase)
- RTRAF (RNA transcription, translation and transport factor)
- TRPT1 (tRNA phosphotransferase 1)
- TSEN15 (tRNA splicing endonuclease subunit 15)
- TSEN2 (tRNA splicing endonuclease subunit 2)
- TSEN34 (tRNA splicing endonuclease subunit 34)
- TSEN54 (tRNA splicing endonuclease subunit 54)

GO term: RNA splicing, via endonucleolytic cleavage and ligation
Splicing of RNA via recognition of the folded RNA structure that brings the 5' and 3' splice sites into proximity and cleavage of the RNA at both the 3' and 5' splice sites by an endonucleolytic mechanism, followed by ligation of the exons.
Identifier: GO:0000394
Parent terms: is a RNA splicing
Child terms with annotated genes: RNA exon ligation (2); tRNA splicing, via endonucleolytic cleavage and ligation (11); mRNA splicing, via endonucleolytic cleavage and ligation (2)
